Organism: Homo sapiens
Source: Harmonizome dataset GO Biological Process Annotations 2015
Set type: biological process

Genes (36):
- MAP3K1 (mitogen-activated protein kinase kinase kinase 1)
- MDFI (MyoD family inhibitor)
- SYK (spleen associated tyrosine kinase)
- GAB1 (GRB2 associated binding protein 1)
- AXIN1 (axin 1)
- MAP3K11 (mitogen-activated protein kinase kinase kinase 11)
- MAP3K10 (mitogen-activated protein kinase kinase kinase 10)
- MUL1 (mitochondrial E3 ubiquitin protein ligase 1)
- MDFIC (MyoD family inhibitor domain containing)
- MAP3K5 (mitogen-activated protein kinase kinase kinase 5)
- MAP4K2 (mitogen-activated protein kinase kinase kinase kinase 2)
- SPAG9 (sperm associated antigen 9)
- WNT5A (Wnt family member 5A)
- HACD3 (3-hydroxyacyl-CoA dehydratase 3)
- DAB2 (DAB adaptor protein 2)
- FCER1A (Fc epsilon receptor Ia)
- DAXX (death domain associated protein)
- MAP2K7 (mitogen-activated protein kinase kinase 7)
- RIPK1 (receptor interacting serine/threonine kinase 1)
- MAP3K9 (mitogen-activated protein kinase kinase kinase 9)
- MAP3K2 (mitogen-activated protein kinase kinase kinase 2)
- DAB2IP (DAB2 interacting protein)
- WNT7B (Wnt family member 7B)
- MAP3K21 (mitogen-activated protein kinase kinase kinase 21)
- MAP4K1 (mitogen-activated protein kinase kinase kinase kinase 1)
- BIRC7 (baculoviral IAP repeat containing 7)
- MAPK8IP3 (mitogen-activated protein kinase 8 interacting protein 3)
- MAP2K4 (mitogen-activated protein kinase kinase 4)
- PKN1 (protein kinase N1)
- MAP3K20 (mitogen-activated protein kinase kinase kinase 20)
- TNFSF11 (TNF superfamily member 11)
- DBNL (drebrin like)
- MAP4K5 (mitogen-activated protein kinase kinase kinase kinase 5)
- ERCC6 (ERCC excision repair 6, chromatin remodeling factor)
- MAP3K6 (mitogen-activated protein kinase kinase kinase 6)
- CCL19 (C-C motif chemokine ligand 19)

Gene list: activation of jun kinase activity
The initiation of the activity of the inactive enzyme JUN kinase (JNK). (Gene Ontology, GO_0007257)
Link: http://amigo.geneontology.org/amigo/term/GO:0007257
